# MP:0001262 decreased body weight

Organism: Mus musculus
Source: Enrichr library MGI Mammalian Phenotype 2017
Set type: genes associated with a phenotype

Genes (1189):
Slc72a1, Htr2c, REN, PERL, Aqp1, Adrb2, Pank2, Gpx1, Tbc1d1, Plcb1, Foxl2, Sgta, Lpin1, Ppp3ca, Prmt3, Pnrc2, Trib1, Mafg, Col2a1, Smc3, Anp32b, Fabp12, Map1b, Peg3, Ada,
Recql4, Slc13a1, Bmal1, Pmch, Xirp1, Kcnk5, Cngb1, Zfp106, Ryr2, Aqp5, Cdk2, Ets1, Csgalnact1, Disc1, Musk, H6pd, Drd1, Sppl3, Bmp7, Per1, Neurod4, Pappa, Pex5, Ugt8a, Ctsk,
Dock7, Scn4a, Slc2a2, Ube3b, Dyrk1a, Epc1, Zfyve26, Ids, Tmem119, Ank2, Ahr, Alk, Rgn, Mkks, Adamts1, Mir92-1, Sirt7, Itpa, Pea15a, Slc12a2, Mir205, Adcy3, Tfr2, Pum1, Tff1,
Foxp2, Smc6, Slc34a1, Tph2, Helt, Edn2, Hip1, Egr2, Dst, Lhx8, Sprn, Bbx, Ulk4, Fpgs, Grik2, Mark2, Nfxl1, Zdhhc17, Nts, Sulf2, Ikzf2, Rnf213, Gpd2, Vamp2, Nras,
Atp5f1a, Clip2, Clcn7, Dsg4, Setmar, Gsk3a, Selenop, Me1, Ache, Mbd5, Cebpa, Kat6b, Abcb11, Ncoa3, Cd36, Drd2, Lin7c, Dusp6, Xpa, Ntrk2, Snrpn, Tarbp2, Atg7, Rcan2, Hcn2,
Timp3, Bmp4, Lpar1, Ffar3, Prodh, Ppargc1a, Slc14a1, Slc24a4, Sox8, C6ORF15, Ift122, Gad2, Bdnf, Nrxn2, Sod1, Rpl29, Basp1, Apba2, St18, Slc19a1, Kcnj10, Pla2g4a, Serp1, Ltbp3, Actg1,
RNR2, Rgcc, Fzd9, Eda, Cfl2, Rapgef3, Ube3a, Prkab1, Cul9, Pou4f3, Fbxo41, Slc25a38, Rarb, Rps6kb1, Naca, Bmyc, Kl, Ppib, Bmp2, Kcna2, Stk36, Nr2e1, Enam, Mfsd2a, Wdr37,
Phf2, C1galt1, Trp53, Khdrbs1, Dusp1, Gdf15, Gap43, Arid5b, Xirp2, Gfap, Cltrn, Large1, Dbi, PCDHA, Npy6r, P2rx7, Rab18, Slc6a19, Mbp, Lrig2, Ibsp, Esco1, Igf1r, Cpap, Prkar2b,
Akt1, Cfap36, Mcu, Barx2, Nr1d1, Aspa, Lipi, Mta1, Nbea, Pou2af1, Egfr, Meg3, Atp2b2, Ager, Lgi1, Ppp1r3b, Cav1, Ncor1, Cit, Sik1, Adgrf5, Sgpl1, Pink1, Rpl38, Abca2,
Eya4, Ptpn11, Cisd2, Il6st, Gnptab, Ap1m2, Septin8, Hmga1, Bhlhe22, Invs, Igf1, Slc2a9, Fbxw7as1, Dnaja1, Slc6a9, Rgs10, Igf2bp1, Phyh, Mtmr2, Magel2, Shh, Picalm, Asxl2, Chia1, Kmt5b,
Fbxw8, Flnb, Duox2, Asxl1, B4galt1, Gys2, Acta1, Mysm1, Slit3, Agtr1a, Thbs4, Ncor2, Cbs, Bsx, Brpf1, Sftpd, Nr1h4, Cst6, Dagla, Abhd5, Mchr1, Clcn1, Ranbp1, Arhgef11, Smarcad1,
Cul3, Adam22, Slc13a5, Id4, Retreg3, Fgf10, Chtf18, Cc2d1b, Dusp26, Acot13, Nrn1, Pdcd6ip, Klb, Tkt, Ucp1, Kcnq1, Agtr2, Nfkb2, Gpr85, Rarg, Dym, Nsdhl, Cavin3, Sema3a, Gipc1,
Mstn, Ercc1, Ago1, Spred1, Ccdc88a, Galc, Nqo1, Rock2, Lats1, Spry4, Chd7, Nlrc3, Ubl4a, Hoxd13, Pcsk1, Scyl1, Bbs7, Npas3, Dsc1, Rcan1, Bcl6, Zfx, Nos3, Atp8a2, Runx2, Akap11,
Parvb, Rad18, Sms, Pacsin1, Atxn2, Phospho1, Eml1, Pttg1, Plvap, Cenpb, Eif4h, Fus, Ash1l, Casr, Aqp2, Brca2, Plp1, Vipr2, Fez1, Gpsm1, Tuba1a, Zfp202, Mapt, Npc2, Lin28a,
Usp14, Spr, Slc26a3, Cds2, Phox2a, Umod, Scarb2, Maml1, Prkch, Apoe, Inppl1, Bgn, Col1a1, Socs1, Lrp5, Dbn1, Prss8, Slc35c1, Cers3, Man2b1, Prkg2, Chrm2, Myh1, Evc2, Rps27l,
Kat14, Trap1, Irs1, Sirt1, Lypd3, Degs1, Myo5b, Htt, Htr2b, Cks1b, Mylpf, Clic4, Kiss1r, Crbn, Ldb3, Col10a1, Zscan10, Grm5, Foxn1, Jun, Sh2b1, Mtf2, Zbtb20, Kat6a, Baz1b,
Map2, Nek7, Nr5a1, Gria2, Stat3, Stk40, Gnaz, Msi2, Tmprss15, Gatm, Ampd2, Sparc, Slc2a8, Grb10, Rhbdf1, Pex13, Nlrp3, Uhrf1, Opa3, Btk, Adcyap1r1, Rad50, Ghrhr, Tpi1, Slc17a5,
Fcgr2b, Igf2, Slc29a1, Plin2, Pappa2, Kitl, Lmnb1, Aifm1, Npy, Slc6a6, Hdac2, Fhl1, Hrc, Tgfbi, Lif, Lifr, Six1, Gck, Ifrd1, Mta3, Sytl4, Sox3, Cxcl14, Gna11, Nbn, Sgcg,
Rere, Dmbx1, Snx5, Dnajc6, Sptbn1, Pitx3, Slc52a3, Hint1, Washc5, Elk4, Matn3, Dnajc3, Trmt10a, Slurp1, Hmga2, Tmem218, Igfbp4, Col5a2, Slc27a4, Ripk1, Cldn7, Slc38a10, Lgmn, Esam, Chrm4,
Gsx1, Npc1, Atf4, Apobec2, Mier1, Tnfsf11, Hnrnpd, Nme1, Traf3, SIAH1, Ercc6, Inpp5d, Aplp1, Nos1, Slc5a1, Atn1, Pik3cb, Etv5, Krt10, Thra, Dgat1, Pde10a, Ppp3cb, Lrig1, Twf1,
Bbs10, Tsc22d3, Hells, Atp6v0a4, Tlr4, Tacr3, Surf1, Bambi, Mc4r, Ptpn14, Rxfp2, Myh4, Gcgr, Airn, Acsl3, Capn7, Pik3r2, Slc38a3, Gata2, Hba, Col5a3, Tenm4, Clcn3, Lamp2, H19,
Grin1, Slc18a2, Cops5, CCL13, Ltn1, Mir140, Neurod2, Add1, Ret, Clk1, Csf1, Lig1, Postn, B3galt2, Mmp14, Smpd1, E2f1, Acsl4, Ppargc1b, Supt7l, Cdk4, Irs4, Slc39a14, Apc, Syne1,
Asns, Ccnd1, Grid1, Ovol1, Bmp5, Clps, Spred2, Abl2, Cbl, Fkbp4, Trafd1, Slc30a4, Arcn1, Slc4a1, Casq1, Lepr, Rpl24, Cerk, Runx1t1, Magoh, Hs6st1, Vdr, Xdh, Sirpa, Dkc1,
Gper1, Chrm3, Wnt2, Zic4, Slc7a10, Cc2d1a, Stx1a, Pkd1, Fanca, Rln3, Bax, Oca2, Polr2a, Mcph1, Insig1, Col12a1, Pla2g1b, Atxn1, Spns2, Clcf1, Cnot3, Atp7b, Tgfb1, Grb14, Bsg,
Wasf1, Src, Vldlr, Mtor, Prokr2, Socs7, Shank2, Abl1, Mtrr, Mtm1, Slc25a21, Sgms1, Orai1, Comp, Por, Pax5, Rasgrf1, Dok7, Lmod2, Hr, App, Fgfr2, Rab6b, Ltbp1, Twsg1,
Tert, Atm, Lama3, Mad2l2, Crlf3, Prkn, Slc27a5, Kcnq1ot1, Prlr, Spg7, Atr, Reln, Gabra1, Tgfb2, Pip4k2b, Elmod1, Avpr2, Gabbr1, Jak1, Fign, Samd4, Runx3, Zic1, Strbp, Foxp3,
Stat5b, Bckdk, Ppp1r13l, Edaradd, St6galnac2, Jund, Fgfr3, Gucy1b1, Nppc, Dlk1, Scube2, Kiss1, Rln1, Gars1, Trim66, Ppp2r5c, Tshb, Ptp4a2, Slc30a5, Itgb1, Drg2, Pknox1, Kmt2a, Itgb1bp1, Hrh1,
Ptf1a, Slc9a1, Actb, Mmut, Mdm2, Gabbr2, Slc26a5, Atp5if1, Sh3pxd2b, Arl6ip5, Hmx1, Sod2, Zfp36, G6pc3, Cdx2, Ttn, Gpam, Pa2g4, Trib2, Vipr1, Bscl2, Prex2, Bcl2, Foxa1, Csnk1d,
Plagl2, Kazn, Slc6a2, St14, Bmp6, Inha, Kcnj6, Pex7, Il10, Unc5c, Hnf1a, Crkl, Ar, Ube2j1, Tusc2, Slc11a2, Gnpat, Rbm4, Grik1, Bbs4, Adipoq, Plppr4, Tnf, Myoz1, Ehd1,
Grid2, Dlg4, Ghsr, Atp2a2, Uchl3, Lama2, Ap1s2, Cacna1a, Col6a3, Snap91, Aebp1, Krt6a, Lum, Acacb, Psap, Insr, Lmtk3, Mest, Ednra, Syt2, Polr1e, Anxa2, Ryr1, Lig4, Gdf6,
Asl, Ltbp4, Igfbp7, Phf20, Inpp1, Atp1a3, Hadh, Aqp11, Hoxa9, Sik3, Trpv2, Cul7, Pin1, Cdkal1, Slc17a7, Thrb, Gtf2ird1, Nr3c2, Tgm1, Ptprs, Ptprd, Myh11, Cdkn1a, Fmo5, Pik3ca,
Braf, Chrne, Ank, Pdlim7, Plec, Il6, Nrcam, Akap6, Eya3, Gria4, Safb, Nfkbia, Itga11, Pik3c3, Gnai2, Nags, Serinc1, Cadm1, Usp1, Sbno2, Cop1, Pparg, Ubr1, Bicd2, Chn1,
Dbnl, Pcsk1n, Mindy1, Scn1a, Akap9, Ccny, Usp12, Nfil3, Cep63, Skp2, Irs2, Slc4a4, Stard4, Hspg2, Zmynd8, Dok1, Rbl1, Gstz1, Gnao1, Traf6, Nedd4, Ercc4, Whrn, Cap2, Esr1,
Zfand5, Rps6ka3, Sirt6, Negr1, Rnf8, Cyp27b1, Slc25a12, Notch2, Wdr47, Arl4d, Ctnna2, Cdkn1c, Mcoln1, Rhcg, Ruvbl1, Il15, Th, Usp33, Gnas, Tcirg1, C3, Slc12a5, Enpp1, Tnnt3, Bub1b,
Crebrf, Col4a3, Runx1, Neb, Hsd17b4, Rhobtb3, Patz1, Dsg3, Ntf3, Inpp4a, Serpine1, Tyrp1, Kdm4d, Abcc10, Gfra2, Nr2c2, Lasp1, Prep, Kif14, Pex10, Lmo7, Bcs1l, Otx1, Slc7a1, Grm1,
Dkk2, Pot1b, Ramp3, Trp53bp1, Hif1an, Col1a2, ERVFRD-1, Lrp6, Mecom, Fam20c, Glra1, Cpt1c, Traf4, Prcp, Zfhx3, Ctsd, Ptpn6, Mecp2, Stra6, Nsun2, Abca1, Cftr, Relb, Dmd, Slc12a6,
Fgf8, Ninl, Fig4, Atf5, Glg1, Capn3, Camk4, Sp6, Dact3, Fos, Aspm, Gria3, Smad7, Gba1, Fgf23, Ahnak, Fads2, Ing1, Arpc2, Ace, Tshr, Fgf14, Prdx3, Wwox, Ncoa2,
Egln1, Pde6d, E2f4, Nox3, Atrx, Tor1a, Agr2, Neat1, Cdk6, Nrg2, Foxb1, Irx3, Cacna1d, Ptpn1, Gnrh1, Lhcgr, Utf1, Pantr2, Lamb3, Kcna3, Slc6a8, Tut4, Kdm4c, Glp1r, Eif3m,
Ufl1, Brca1, Gne, G0s2, Drgx, Gdf5, Cog2, Ppp1r9b, Tle4, Aars1, Ewsr1, Vti1b, Crh, Rnf10, Chd2, Masp1, Akt2, Ddr2, Adk, Cnr1, Usp22, Slc6a1, Mefv, Slc6a5, Tnfrsf11a,
Sptbn4, Mib2, Shank3, Pdpk1, Raf1, Ghr, Hprt1, Atf2, Cckbr, Scn8a, Sos1, Cetn2, Ezr, Socs6, Hk2, Evx2, Usp42, Kat2a, Ubr3, Csrp3, Acp2, Cideb, Chrna3, Esrra, Cdk5rap2,
Rassf2, Prkaca, Hap1, Ripk4, Pdx1, Cnih1, Trhr, Ebp, Ahi1, Kmt2d, Cadps2, Entpd5, Fbxo11, Eif6, Pcna, Hax1, C9orf72, mt-Co1, Npr2, Ggt1, Mark3, Bcat2, Psen1, Smoc1, Hsf1,
Zfp423, Lrrc7, Prex1, Spink1, Parp1, Erbb3, Phex, Anxa6, Crebbp, Neurog3, Prkra, Smarcal1, Thoc1, Slc3a1, Afg3l2, Uchl1, Slc6a3, Lsamp, Dll1, Cpeb4, Lipa, Tmco1, Sec24a, Mapk8, Pex3,
Neu1, Arrdc3, Aire, Dpp4, Hipk2, Grin2d, Slc37a4, Krt16, Fbln1, Cd59a, Myc, Sidt2, Rai1, Npy2r, Wfs1, Pfas, Zfp521, Adh7, Ptges3, Eif2ak3, Wwtr1, Sertad2, INS, Slc5a2, Lgr4,
Klf3, Sox9, Cga, Bace1, Slitrk6, Snap25, Ube2a, Keap1, Lgi4, Acp1, Lama4, Ikbkb, F3, Chst14, Aldh2, Lamb2, Prkcd, Plg, Rhot2, Tnip1, Bnip3l, Map2k2, Dedd, Ccnb2, Kcne2,
Htr6, Usp19, Gfi1, Aplnr, Krt8, Arsb, Kmt2e, Araf, Nipbl, Ffar2, Eif4ebp1, Mthfr, Tmem94, Pmm2, Npr3, Angptl2, Dhcr24, Ano1, Tg, Rack1, Fancd2, Otp, Ank1, Gigyf2, L1cam,
Slc14a2, Hdac4, Lmod3, Pde4d, Ddx52, Ebf2, Ghrh, Gpi1, Tns3, Agt, Zmpste24, Tnks2, Rgs4, Rpl27a, Cntn1, Zfp760, Slitrk1, Ptp4a3, Pfn1, Ide, Ikbkg, Prepl, Egr1, Fam107b, Cntnap1,
Rsph1, Pikfyve, Ranbp9, Zic5, Col4a4, Zdhhc13, Itsn1, Slc12a7, Brinp1, Nfe2l2, Kcnma1, Ap1g1, Agrp, Tpo, Pik3c2a, Flt3, Gjb1, THUMPD3-AS1, Acer1, Cacng2, Tcf7l2, Pxylp1, Scnn1b, Star, Terc,
Vegfa, Fgfr4, Fto, Cacna2d2, Gja1, Acox1, Dio2, Lmna, Cybb, Vcp, Gamt, Csf1r
